M14.83
Homo sapiens, BloodGen3 blood transcription modules

Module aggregate: A25
Method: co-expression across 16 blood transcriptome conditions

Genes (14):
- LOC652826
- TAF9 (TATA-box binding protein associated factor 9)
- MRPL45 (mitochondrial ribosomal protein L45)
- TCP1 (t-complex 1)
- SRP9 (signal recognition particle 9)
- APOBEC3F (apolipoprotein B mRNA editing enzyme catalytic subunit 3F)
- HAT1 (histone acetyltransferase 1)
- MGAT2 (alpha-1,6-mannosyl-glycoprotein 2-beta-N-acetylglucosaminyltransferase)
- FAF1 (Fas associated factor 1)
- PLEKHF2 (pleckstrin homology and FYVE domain containing 2)
- THAP1 (THAP domain containing 1)
- CCNC (cyclin C)
- RBM4 (RNA binding motif protein 4)
- MDFIC (MyoD family inhibitor domain containing)
